GO term: tRNA-specific adenosine-34 deaminase activity
Species: Pseudomonas aeruginosa PAO1
Database: Gene Ontology annotations
Description: Catalysis of the reaction: adenosine34 in tRNA + H2O + H+ = inosine34 in tRNA + NH4+.
Identifier: GO:0052717
Synonyms: tRNA(Ala)-A34 deaminase activity
Parent terms: is a tRNA-specific adenosine deaminase activity
Aspect: molecular function
Evidence codes: IBA biological aspect of ancestor; IEA electronic annotation

Genes annotated directly (1):
- PA3767 (hypothetical protein): enables, IEA; IBA
